Compound: PD119599
Species: Homo sapiens
Database: Probes & Drugs

Targets (19):
- HTR2B (5-hydroxytryptamine receptor 2B): biochemical pActivity 5.51
- HTR1F (5-hydroxytryptamine receptor 1F): biochemical pActivity 5.51
- TAAR1 (trace amine associated receptor 1): cellular pActivity 5.36
- HTR2C (5-hydroxytryptamine receptor 2C): biochemical pActivity 5.51
- HTR5A (5-hydroxytryptamine receptor 5A): biochemical pActivity 5.51
- REP: biochemical pActivity 7.11
- HTR1B (5-hydroxytryptamine receptor 1B): biochemical pActivity 5.51
- HTR1D (5-hydroxytryptamine receptor 1D): biochemical pActivity 5.51
- CYP1A2 (cytochrome P450 family 1 subfamily A member 2): biochemical pActivity 4.85
- CYP2A6 (cytochrome P450 family 2 subfamily A member 6): biochemical pActivity 5.28
- HTR1A (5-hydroxytryptamine receptor 1A): biochemical pActivity 5.51
- CYP2A5: biochemical pActivity 5.4
- HTR3B (5-hydroxytryptamine receptor 3B): biochemical pActivity 5.51
- HTR4 (5-hydroxytryptamine receptor 4): biochemical pActivity 5.51
- HTR5BP (5-hydroxytryptamine receptor 5B, pseudogene): biochemical pActivity 5.51
- HTR6 (5-hydroxytryptamine receptor 6): biochemical pActivity 5.51
- HTR3A (5-hydroxytryptamine receptor 3A): biochemical pActivity 5.51
- HTR2A (5-hydroxytryptamine receptor 2A): biochemical pActivity 5.51
- HTR7 (5-hydroxytryptamine receptor 7): biochemical pActivity 5.51
